Organism: Schizosaccharomyces pombe
Source: Gene Ontology annotations
Aspect: biological process
Evidence codes: IGI genetic interaction

Genes annotated directly (1):
- bsu1 (vitatmin B6 import carrier Bsu1): involved in, IGI with thi9 PMID:18201975

Further genes annotated to more specific terms (2):
- thi9
- SPOM_SPBC1604.04 (thiamine pyrophosphate transporter)

GO term: thiamine transmembrane transport
The process in which thiamine is transported across a membrane. Thiamine is vitamin B1, a water soluble vitamin present in fresh vegetables and meats, especially liver.
Identifier: GO:0071934
Synonyms: thiamin transmembrane transport; thiamine membrane transport; vitamin B1 transmembrane transport
Parent terms: is a thiamine transport; is a vitamin transmembrane transport; is a azole transmembrane transport; is a pyrimidine-containing compound transmembrane transport
Child terms with annotated genes: thiamine pyrophosphate transmembrane transport (1); thiamine import across plasma membrane (1)
